# regulation of RNA stability (GO:0043487)

Organism: Danio rerio
Source: FishEnrichr library GO Biological Process GeneRIF Predicted zscore
Set type: genes predicted for the term from their co-expression with genes already linked to it

Genes (56):
apela appb asb11 bdnf bmp7a brd2a camk1gb ccdc136b ccnd1 cdkn1bb cdx1a cdx4 clstn1 cntn1b ctnnb1 cxcr4a dkc1 elavl1a fgf1a foxh1 gabrb2a gbx1 gpr151 her1 her7
hsp70.3 hsp90aa1.2 ifng1 leo1 LOC100149700 mapk8ip3 msgn1 msi2b ndr2 ndrg4 nipblb nsfa polm pou5f3 pth4 snap25a sox19a sp5l stm stmn4 szl tbx16 tbxta tcf7l2 tefa
vox vrtn wnt11 zbtb4 zic3 znfl1
